Parkinson's disease 8
Danio rerio, Alliance of Genome Resources disease annotations

A late onset Parkinson's disease that has material basis in heterozygous mutation in the LRRK2 gene, which encodes leucine rich repeat kinase 2 (dardarin), on chromosome 12q12.

Identifier: DOID:0060371
Synonyms: autosomal dominant Parkinson's disease 8; autosomal dominant Parkinson disease 8; LRRK2-RELATED CONDITION; PARK8; Parkinson disease 8
Parent terms: is a autosomal dominant disease; is a late onset Parkinson's disease
Evidence codes: IEA electronic annotation

Associated genes (2):
- lrrk1 (leucine-rich repeat kinase 1): implicated via orthology, IEA based on Lrrk (Dme)
- lrrk2 (leucine-rich repeat kinase 2): implicated via orthology, IEA based on LRRK2 (Hsa), Lrrk (Dme), Lrrk2 (Mmu)
